Gene set: Pleuropulmonary blastoma
Species: Homo sapiens
Database: Enrichr library DisGeNET
Set type: genes associated with a disease
Resource: https://www.disgenet.org

Genes (15):
- ALB (albumin)
- APOL2 (apolipoprotein L2)
- DICER1 (dicer 1, ribonuclease III)
- DROSHA (drosha ribonuclease III)
- FGF10 (fibroblast growth factor 10)
- FGF9 (fibroblast growth factor 9)
- HTN1 (histatin 1)
- KEAP1 (kelch like ECH associated protein 1)
- OXA1L (OXA1L mitochondrial inner membrane insertase)
- RNASE3 (ribonuclease A family member 3)
- SHH (sonic hedgehog signaling molecule)
- TARBP2 (TARBP2 subunit of RISC loading complex)
- TNFSF13B (TNF superfamily member 13b)
- TP53 (tumor protein p53)
- YY1 (YY1 transcription factor)
